HPS6 (Homo sapiens): relations recorded in curated interaction databases

HPS6 interacts with AR (BioGRID) [PMID 32814769]; BCAR1 (BioGRID) [PMID 33001583]; CCNF (BioGRID) [PMID 36114006]; CLEC16A (BioGRID) [PMID 36538041]; CNP (BioGRID) [PMID 33961781]; CREB1 (IntAct/HPRD) [PMID 16169070]; EGLN3 (BioGRID) [PMID 26972000]; EP300 (BioGRID) [PMID 21988832]; ESR2 (BioGRID) [PMID 29509190]; HNF4A (BIND) [PMID 14988562]; HPS3 (IntAct/BioGRID/HPRD) [PMID 15030569, 28514442, 33961781]; HPS5 (IntAct/BioGRID/HPRD) [PMID 12548288, 15030569, 28514442, 33961781]; HSPA8 (BioGRID) [PMID 33961781]; IRAK1 (IntAct/BioGRID) [PMID 32707033]; KIF14 (BioGRID) [PMID 31586073]; MARK4 (IntAct/HPRD) [PMID 16169070]; METTL14 (IntAct/BioGRID) [PMID 29507755]; MNAT1 (IntAct/BioGRID/HPRD) [PMID 16169070]; NPAS1 (BioGRID) [PMID 33961781]; OSGEP (IntAct/BioGRID) [PMID 21900206]; PIK3CB (IntAct/BioGRID) [PMID 21900206]; PLEKHA4 (BioGRID) [PMID 31091453]; PRKN (BioGRID) [PMID 35509820]; PUM3 (IntAct/HPRD) [PMID 16169070]; RPTOR (BioGRID) [PMID 25940091].
HPS6 interacts with SF3B3 (BioGRID) [PMID 33961781]; SULT1C4 (BioGRID) [PMID 33961781]; SUMO2 (BioGRID) [PMID 32786267]; TCL1B (BioGRID) [PMID 26186194, 33961781]; TOP3B (BioGRID) [PMID 35748872]; TTC19 (IntAct/BioGRID) [PMID 21900206]; TUSC2 (BioGRID) [PMID 33961781]; VIRMA (BioGRID) [PMID 29507755]; XPO1 (BioGRID) [PMID 26673895].
HPS6 is in a complex with BLOC1S1 (CORUM) [PMID 16837549]; BLOC1S2 (CORUM) [PMID 16837549]; BLOC1S3 (CORUM) [PMID 16837549]; BLOC1S4 (CORUM) [PMID 16837549]; BLOC1S5 (CORUM) [PMID 16837549]; BLOC1S6 (CORUM) [PMID 16837549]; DTNBP1 (CORUM) [PMID 16837549]; HPS3 (IntAct/CORUM) [PMID 14681455, 15030569, 16837549, 23247405, 23726022, 25189619 and 1 more]; HPS5 (IntAct/CORUM) [PMID 14681455, 15030569, 16837549, 23247405, 23726022, 25189619 and 1 more]; SNAPIN (CORUM) [PMID 16837549].